Disease: combined pituitary hormone deficiency 6
Species: Homo sapiens
Database: Rat Genome Database disease ontology annotations
Description: A combined pituitary hormone deficiency that has material basis in heterozygous mutation in the OTX2 gene on chromosome 14q21.
Identifier: DOID:0061022
Synonyms: COMBINED PITUITARY HORMONE DEFICIENCY, DOMINANT; CPHD6
Parent terms: is a autosomal dominant disease; is a combined pituitary hormone deficiency
Evidence codes: IAGP association of genotype and phenotype

Genes annotated directly (1):
- OTX2 (orthodenticle homeobox 2): IAGP from ClinVar; IAGP from OMIM; IAGP from ClinVar PMID:18728160; 3 more
